Organism: Homo sapiens
Source: CellMarker 2.0
Tissue: Lymphoid tissue
Condition: Melanoma

Marker genes (1):
- LYZ (lysozyme): experiment (PMID 34083791)

Cell type: Myeloid cell, Lymphoid tissue, Melanoma
Cell Ontology: CL:0000763
Papers: Spatial transcriptomics at subspot resolution with BayesSpace. Nature biotechnology 2021 (PMID 34083791)
